CC2D1A (coiled-coil and C2 domain containing 1A)
Homo sapiens, ChEA3 tissue library, upper GI

Content: genes co-expressed with the factor in samples of this tissue

Co-expressed genes (300):
GPT AC129492.1 SLC6A7 RXFP4 RP11-47A17.2 GAL3ST2 NXPE1 RP11-434H6.2 AC017028.1 ELOA2 RP11-77K12.1 RP11-382N13.3 HIRAP1 ZNF965P TMEM72 MUC2 DUSP8P2 URAD RP11-578F21.6 ALG1L8P SPMAP2L NXPE4 PVRIG2P FOXE3 RP11-697N18.2
AC024060.1 RPS3P2 GSG1L SRD5A3P1 PRB1 SDHDP2 TMEM238 GRIN1 KB-1247B1.1 KCNA6 CCDC92B RBMXL3 BCRP8 AC104073.1 TRBV29OR9-2 UGT1A13P CHAT SOWAHA FKBP1AP2 RP11-43P8.2 RP11-95J11.1 CDC42EP3P1 PCDH8P1 WNK2 H3-4
NEU4 RP11-241M13.2 DDI1 RP5-1061H20.3 CHCHD4P4 CEACAM16 DGKQ DGKZP1 DISP2 FAM47A DADB-127H9.10 YR211F11.2 KIR3DS1 RP5-998G20.1 ATOH1 NRSN1 RP11-15J10.9 PCK1 RP11-451H23.1 CTC-344H19.6 RP11-148O7.2 REPS2 C17orf100 ZNF511-PRAP1 RP11-7G12.2
CDX2 SP8 RP11-613E4.4 AC005838.2 FCGBP ANGPTL8 CDX1 AC092384.1 ARHGEF10L RP11-560G2.2 ITIH3 MYL6BP1 RETNLB RP11-328P23.3 SPACA4 RP11-212F11.1 HOXA11 AC018867.1 MTCO3P9 OMP CES3 RP11-172C16.5 PROB1 STUM AGGF1P6
HAND1 AIFM3 TYRO3P AMN GP9 BEST2 RP11-141C7.3 SLC32A1 AJM1 MYO7B KCNJ9 CTB-25J19.1 AC096649.1 RP11-823P9.3 WFDC6 CA7 OAZ2 RP11-62C3.10 AGGF1P2 FOXD2 HTATSF1P2 RP11-641C17.1 RP11-255H23.5 RP11-172C16.4 CTD-3222D19.2
YTHDF1P1 UBE2FP1 SNRNP70 PHGR1 CDHR1 ANKRD30BL ACSS2 CTAGE14P LGALS4 OR2A13P RP11-795J1.2 RP11-346C16.2 RP11-343B22.2 USP35 MYO1D THEM6 BICDL2 RP11-440E5.1 MYH14 CAPN15 RP11-407N17.2 LLGL2 KLK15 CDSN LEFTY1
PTGDR NPY4R NRARP RP11-314N13.10 ABR RP11-349G13.3 EIF4HP2 CCDC87 ZFHX3 RP4-659I19.1 LDHD RAB19 RP11-12J10.3 RP11-1007J8.1 RP11-443P15.2 ZIC3 EPPK1 UGT1A9 GULOP TUBAL3 ANO7 RP11-807H22.6 H2AZP6 AC114812.5 LETM1P2
HR DUX4L9 SKOR2 MYO9B DTX2P1 ABCG8 TPM3P7 PRELID1P3 RP11-80H5.5 KCNV2 ACADS RP11-497H16.5 SBF1P1 HNRNPUL2-BSCL2 KIFC2 RNF113B PPP2R2DP1 NOTCH1 RP11-208G20.3 CCNJP2 RABL6 PADI2 SH3GL1P2 SLC25A6P3 RPL35AP30
TNRC18 ATP2A3 HOXC12 RP11-110J1.2 ZBTB7A ATF4P3 RP4-800G7.3 RP11-424M22.1 HSD11B2 RP11-5A19.5 MAB21L2 TRPM4 TFAP2E LA16C-360H6.2 HMGA1P2 SLC34A3 CLUH NEURL1 CTD-2547E10.3 ZNRF2 ZZEF1 RP11-476C8.2 CEP170B LRRC26 BAIAP2L2
MPST GUSBP8 RP11-354B3.1 GPR75-ASB3 NXPE2 TST INTS1 ESRRA IL17RE CTD-2012J19.1 RP11-357K9.2 PKD1P1 RP11-780M14.1 PCNAP1 GAK GAPDHP27 MS4A12 EFNA2 TRAJ33 RP11-379I19.2 RP11-678G14.5 MIR1199 REXO1 SPIRE2 RP11-49C9.2
CTC-398G3.6 MICAL3 ABCA2 NHERF4 EPS8L3 NUTM2G MAP3K10 CROCC PLEKHG6 VPS51 NAPRT AC133644.3 AC093162.5 GOLGA2 AC024937.4 ARHGEF16 RP11-181D18.4 AC009299.5 CLDN3 MIB2 RPS4XP14 RP11-666F17.2 SATB2 TMCO4 ZG16
TOR4A ENTPD8 FBXL8 LONRF3 RP11-573M3.3 PHB1P5 KLK4 RP11-169D4.4 BUB1P1 SCRIB TNFRSF14 ITPKA DDTP1 SIPA1L3 CTD-2266L18.1 FAAH WFDC13 PLCB3 ZNF219 FRMPD2B CFD RP11-417N10.5 RP11-178C3.8 CYP26C1 ERN2
